AK4 (Homo sapiens): relations recorded in curated interaction databases

AK4 interacts with AARS2 (BioGRID) [PMID 34079125]; ABHD11 (BioGRID) [PMID 31536960]; ACAD10 (BioGRID) [PMID 33961781]; ACAD9 (BioGRID) [PMID 32877691]; ACADSB (BioGRID) [PMID 31536960]; ACSF2 (BioGRID) [PMID 33961781]; ACSF3 (BioGRID) [PMID 33961781]; AK2 (BioGRID) [PMID 31536960]; AK3 (BioGRID) [PMID 31536960]; ALDH4A1 (BioGRID) [PMID 33961781]; APP (BioGRID) [PMID 21832049]; ATF6B (IntAct/BioGRID) [PMID 26186194, 28514442, 33961781]; AUH (BioGRID) [PMID 32877691]; BCKDHA (BioGRID) [PMID 33961781]; BCKDK (BioGRID) [PMID 33961781]; C1QBP (BioGRID) [PMID 32877691]; CABCOCO1 (BioGRID) [PMID 33961781]; CAV1 (BioGRID) [PMID 33961781]; CCDC90B (BioGRID) [PMID 32877691]; CCL5 (IntAct/BioGRID) [PMID 28514442, 33961781]; CDK5RAP1 (BioGRID) [PMID 33961781]; CENPM (BioGRID) [PMID 33961781]; CEP19 (IntAct/BioGRID) [PMID 21988832]; CFL2 (BioGRID) [PMID 31536960]; CFTR (IntAct) [PMID 36012204].
AK4 interacts with CLPP (IntAct/BioGRID) [PMID 26058080, 32628020]; CNN1 (BioGRID) [PMID 33961781]; COL10A1 (BioGRID) [PMID 33961781]; COQ6 (BioGRID) [PMID 33961781]; COQ8B (BioGRID) [PMID 33961781]; COX17 (BioGRID) [PMID 31536960]; COX8A (BioGRID) [PMID 34079125]; CPS1 (BioGRID) [PMID 33961781]; CPT2 (BioGRID) [PMID 33961781]; CS (BioGRID) [PMID 32877691, 34079125]; CUL4A (BioGRID) [PMID 32235678]; CYP24A1 (BioGRID) [PMID 33961781]; DARS2 (BioGRID) [PMID 33961781]; DLD (IntAct/BioGRID) [PMID 29128334]; E2F1 (IntAct) [PMID 34591642]; EARS2 (BioGRID) [PMID 33961781]; ECHDC3 (BioGRID) [PMID 33961781]; EGFR (BioGRID) [PMID 24797263]; ELAVL1 (BioGRID) [PMID 19322201]; ENO1 (BioGRID) [PMID 31536960]; EPHA8 (IntAct/BioGRID) [PMID 21988832]; EXD2 (BioGRID) [PMID 32877691]; FAM136A (BioGRID) [PMID 31536960]; FASTKD1 (BioGRID) [PMID 33961781]; FASTKD2 (BioGRID) [PMID 32877691].
AK4 interacts with FASTKD5 (BioGRID) [PMID 32877691]; FECH (BioGRID) [PMID 33961781]; FGF12 (BioGRID) [PMID 33961781]; FHIP2B (IntAct) [PMID 34882091]; FKBP3 (BioGRID) [PMID 33961781]; FMNL2 (BioGRID) [PMID 33961781]; FXN (BioGRID) [PMID 31536960]; GABARAPL2 (BioGRID) [PMID 31536960]; GATB (BioGRID) [PMID 33961781]; GATD3 (BioGRID) [PMID 32877691]; GFM1 (BioGRID) [PMID 32877691]; GLRX5 (BioGRID) [PMID 31536960]; GLS (BioGRID) [PMID 33961781]; GRPEL1 (BioGRID) [PMID 33961781]; GRSF1 (BioGRID) [PMID 29395067]; GSX1 (BioGRID) [PMID 33961781]; GTF2E2 (IntAct/BioGRID) [PMID 28514442, 33961781]; GTPBP3 (BioGRID) [PMID 33961781]; GUK1 (BioGRID) [PMID 31536960]; HCCS (BioGRID) [PMID 31536960]; HINT2 (BioGRID) [PMID 32877691]; HSCB (BioGRID) [PMID 33957083]; HSPD1 (IntAct/BioGRID) [PMID 29568061]; ISCA2 (BioGRID) [PMID 31536960]; KEAP1 (IntAct/BioGRID) [PMID 21900206].
AK4 interacts with LAMTOR2 (BioGRID) [PMID 31536960]; LARS2 (BioGRID) [PMID 33961781]; LONP1 (BioGRID) [PMID 32877691]; LRPPRC (BioGRID) [PMID 32877691]; LRRK2 (IntAct) [PMID 31046837]; LYPLA1 (BioGRID) [PMID 31536960]; MCUB (BioGRID) [PMID 32877691]; MDH2 (BioGRID) [PMID 32877691]; METTL15 (BioGRID) [PMID 33961781]; METTL17 (BioGRID) [PMID 32877691]; MGST3 (IntAct) [PMID 29568061]; MIPEP (BioGRID) [PMID 33961781]; MMUT (BioGRID) [PMID 33961781]; MRM1 (BioGRID) [PMID 29568061]; MRPL58 (BioGRID) [PMID 32877691]; MRPS26 (BioGRID) [PMID 32877691]; MRRF (BioGRID) [PMID 32877691]; MSRB3 (BioGRID) [PMID 31536960]; MTERF3 (BioGRID) [PMID 33961781]; MTG2 (BioGRID) [PMID 32877691, 33961781]; MTHFD2 (BioGRID) [PMID 31536960]; MTIF2 (BioGRID) [PMID 32877691, 33961781]; MTIF3 (BioGRID) [PMID 32877691]; MTNAP1 (BioGRID) [PMID 32877691]; MTO1 (BioGRID) [PMID 33961781].
AK4 interacts with MTPN (BioGRID) [PMID 31536960]; MTRES1 (BioGRID) [PMID 32877691]; MTRF1 (BioGRID) [PMID 32877691]; MTRF1L (BioGRID) [PMID 32877691]; MTRFR (BioGRID) [PMID 32877691]; NARS2 (BioGRID) [PMID 33961781]; NIPA2 (BioGRID) [PMID 33961781]; NPTN (BioGRID) [PMID 33961781]; NQO1 (BioGRID) [PMID 31536960]; NSDHL (BioGRID) [PMID 33961781]; NSUN4 (BioGRID) [PMID 33961781]; NTNG1 (BioGRID) [PMID 33961781]; NUDT19 (BioGRID) [PMID 31536960]; OCIAD1 (BioGRID) [PMID 33961781]; OXLD1 (IntAct/BioGRID) [PMID 26186194, 28514442, 33961781]; PARS2 (BioGRID) [PMID 33961781]; PC (BioGRID) [PMID 33961781]; PCCA (BioGRID) [PMID 33961781]; PCCB (BioGRID) [PMID 33961781]; PDHA1 (BioGRID) [PMID 34079125]; PDK1 (IntAct/BioGRID) [PMID 29568061]; PEBP1 (BioGRID) [PMID 31536960]; PLEKHA4 (BioGRID) [PMID 31091453]; PMPCA (BioGRID) [PMID 32877691]; PMPCB (BioGRID) [PMID 32877691].
AK4 interacts with POLG (BioGRID) [PMID 33961781]; POLRMT (BioGRID) [PMID 33961781]; PPOX (BioGRID) [PMID 33961781]; PRDX5 (BioGRID) [PMID 31536960]; PREPL (BioGRID) [PMID 33961781]; PRORP (BioGRID) [PMID 33961781]; PSAP (BioGRID) [PMID 31536960]; PTCD1 (BioGRID) [PMID 33961781]; PUS1 (BioGRID) [PMID 33961781]; RABIF (BioGRID) [PMID 33961781]; RAF1 (BioGRID) [PMID 36244648]; RPL35A (BioGRID) [PMID 33961781]; RPUSD3 (BioGRID) [PMID 33961781]; RSAD1 (BioGRID) [PMID 33961781]; SARDH (BioGRID) [PMID 33961781]; SERBP1 (BioGRID) [PMID 33961781]; SH3BGRL (BioGRID) [PMID 31536960]; SH3BGRL3 (BioGRID) [PMID 31536960]; SNRNP27 (IntAct/BioGRID) [PMID 28514442, 33961781]; SSBP1 (BioGRID) [PMID 32877691]; SUMF2 (BioGRID) [PMID 31536960]; SYT6 (BioGRID) [PMID 33961781]; TACO1 (BioGRID) [PMID 32877691]; TAGLN (IntAct) [PMID 32774160]; TARS2 (BioGRID) [PMID 33961781].
AK4 interacts with TBRG4 (BioGRID) [PMID 32877691]; TCOF1 (BioGRID) [PMID 31536960]; TEX101 (IntAct/BioGRID) [PMID 30097533]; TFAM (BioGRID) [PMID 32877691]; TFAP2B (BioGRID) [PMID 33961781]; TMEM184A (BioGRID) [PMID 33961781]; TMEM70 (BioGRID) [PMID 32877691]; TMLHE (BioGRID) [PMID 33961781]; TNRC6A (BioGRID) [PMID 33961781]; TRAP1 (BioGRID) [PMID 34079125]; TRIM25 (BioGRID) [PMID 29117863]; TRIM67 (BioGRID) [PMID 36215168]; TRMT61B (IntAct/BioGRID) [PMID 29568061]; TRUB2 (BioGRID) [PMID 32877691]; TSFM (BioGRID) [PMID 32877691]; TUFM (BioGRID) [PMID 32877691]; TXN (BioGRID) [PMID 31536960]; TXNDC12 (BioGRID) [PMID 31536960]; UNC50 (BioGRID) [PMID 33961781]; VARS2 (BioGRID) [PMID 33961781]; VWA8 (BioGRID) [PMID 32877691, 33961781]; WDR45B (BioGRID) [PMID 26186194]; WIPI1 (BioGRID) [PMID 33499712]; YARS2 (BioGRID) [PMID 33961781]; ZMYM6 (BioGRID) [PMID 33961781].
AK4 interacts with ZRANB1 (BioGRID) [PMID 35944360].